microRNA: gga-miR-222a
Species: Gallus gallus
Database: miRDB v6.0
Method: targets predicted by MirTarget, scored from 50 to 100; a score above 80 is most likely real

Predicted targets, score 80 to 90 (73):
ASMT UPK3A FBXL4 SPPL3 ERBB4 IRF2 BTBD3 ATP1B1 SOCS1 VEZT LOC429785 PCSK5 XKR4 MAGI1 ZNF622 MICU3 BEND4 ATXN1 NUFIP2 GNPTAB TLE3 ADD1 LIN7C ANKS1A CSF1R
BICDL1 TCF7 NAXD IPO7 HPGD EDN2 TEAD3 PIK3R1 PXMP4 TNRC6C SMURF2 ALDH1A3 VAPB RAP1GAP2 MIER3 WASF3 ANGPTL2 TP53BP2 NDST3 GTF2A1 TAB2 ANKFY1 LCT ARHGEF7 LHX8
PLCL2 LEUTX OSBPL2 ITGB3 BRWD3 DMRT3 DAB1 PTPRM XKR6 XRN1 SLC31A1 TRIB2 TMCC3 EIF3J MARF1 NFASC HMBOX1 FOS MARK1 PRR16 CCNA2 ATF7IP SLC7A7

Predicted targets, score 90 to 100 (45):
ETV3 RSBN1L PPP3R1 PROM1 ABHD17B CDKN1B SNAPC5 IRX5 ACER2 ATOSA STXBP6 PPP6R2 YPEL1 CPT2 RFX7 RIMS3 CHRNA7 KLF7 C3H1ORF115 ARF4 MEGF9 TMCC1 PITPNM2 HECTD2 SLC38A2
USP54 MYLIP RPIA ADAMTS9 ANKHD1 TCF12 CHD7 PRDM1 EIF5A2 PCMTD1 FRY SESN3 ATAD2B GABRA1 RALGAPA1 PTPRA BTG2 EML5 TTBK2 CLVS2

Transcript models since retired from RefSeq, score 80 or more (71):
XM_015299021, XM_004944519, XM_015299022, XM_015290913, XM_015285126, XM_015291902, XM_420414, XM_015278735, XM_015290914, XM_004935601, XM_015275967, XM_015293637, XM_015284275, XM_015275962, XM_015293466, XM_015283900, XM_015278708, XM_015284968, XM_015291850, XM_015299023, XM_015283527, XM_015295121, XM_015291898, XM_015285768, XM_015286929,
XM_003640755, XM_004935234, XM_015289693, XM_015299304, XM_015291402, XM_015290912, XM_015278767, XM_015288335, XM_015294526, XM_015284948, XM_015294527, XM_015299020, XM_015285120, XM_015276239, XM_015283526, XM_003641125, XM_015293467, XM_015297840, XM_015286931, XM_015286930, XM_015293468, XM_015283899, XM_015284057, XM_004944723, XM_015289831,
XM_015285771, XM_015286932, XM_015297713, XM_015291900, XM_015284052, XM_015283860, XM_015275963, XM_015291944, XM_015293158, XM_015294530, XM_015276360, XM_015282595, XM_015288334, XM_015282946, XM_015279402, XM_015282845, XM_015291899, XM_015287376, XM_015284958, XM_015285766, XM_015291901
